Transcription factor: DBP (D-box binding PAR bZIP transcription factor)
Species: Homo sapiens
Database: ChEA3 tissue library, lymphatic
Content: genes co-expressed with the factor in samples of this tissue

Co-expressed genes (300):
SLC4A8 FKRP PLEKHJ1 MAPK9 S1PR3 KCNMB4 RPL35AP35 PTMAP3 WDR31 ADCY9 RPL29P33 ARGFXP1 RP11-536P16.5 RPS2P35 RPS3AP52 COA5 RPL30P14 RP11-568J23.1 RPL31P49 ZNF638 H4C16 RPS18P6 TPT1P5 ADAM5 RPL21P111
TUBB7P RPL12P32 RPS2P4 BLCAP KRT8P44 DDX19A RP11-494M8.1 ZNF75A RPL13AP23 AACS ARGFX RPL29P7 RP3-375P9.2 RPS4XP11 MTRNR2L3 DACT3 RPL7AP34 RPL12P17 RPS10P28 AC093107.7 RPS4XP2 ATP5F1AP2 EIF4BP3 TNPO1P2 RPS26P56
CTD-2026G22.1 WDR74 RP11-941H19.2 RP11-8J23.1 CTD-2090I13.3 EEF1A1P11 RPL7AP58 RPL19P21 PLCD4 DYNLL1P7 AC010904.1 AC004129.9 RPL23AP75 AC074121.4 RPL35P1 GGA1 RP11-47A17.2 RP11-462L8.2 DSTNP4 RP3-486D24.1 RP11-159H22.1 RPL21P9 RP11-501C14.9 RPS6P22 RPS15AP12
CTD-2161E19.1 PLCG2 RPS2P2 KIAA0586 EEF1A1P33 RP11-529J17.3 RPL12P6 RPS10P27 RP11-200A13.2 RP11-342F17.1 RP11-561B11.1 RP4-595K12.1 UBA52P7 RP11-93L14.1 AC009414.1 RBM17P3 RP4-706A16.3 EIF3LP2 RP11-419M24.5 CCL23 RP11-84H6.1 SEPHS1P4 RPL21P134 RP11-533F5.2 RPL13P
XXBAC-BPG111L9.8 RPL4P2 AGPAT5P1 KIN AC079834.1 RPL9P18 RP11-745A24.2 EXOSC6 RP11-290H9.2 RPS4XP18 AC006539.2 EEF1A1P29 RPL13AP3 AC109815.2 RPL7P44 CTSLP1 RPL23P2 AC093698.1 KMT5AP1 RP11-392P7.1 DDX6P1 EIF2S2P2 RPL21P1 EEF1A1P22 RPL10AP2
EEF1A1P13 RPL7P12 RPS4XP8 GPX1P2 FDPSP1 RPL7L1 RPS3AP25 RPS18P12 GLTPP1 PSMB7P1 RP1-40G4P.1 RPS3AP22 EIF3LP1 RPL12P13 POLR3A ATP5F1AP3 RP5-964H19.2 GSX2 RPS7P10 EEF1A1P17 PHB1P18 RPSAP19 FABP5P2 RP5-1106E3.1 RPL23AP71
RP11-248J23.5 RP11-685B14.1 RP11-3K16.1 YBX1P6 TPM3P4 CTSL3P RPL17P41 EEF1A1P19 RP11-534L20.4 RPSAP2 DCHS2 NR5A2 RPL3P9 OSBPL9P3 TNPO1P3 RPS24P16 ABCB10P4 RP1-292B18.1 RPL21P11 RP11-561O4.1 ABCB10P1 AC009961.2 GAPDHP29 RPS26P54 AC073109.2
CTA-351J1.1 RPL21P4 RPL7P10 RP11-30P6.1 EEF1A1P4 SPTLC1P5 RP11-430H12.2 ZNF844 RP11-7D5.2 RPS4XP6 HECW2 NPM1P31 CTD-2033A16.2 RP11-403D15.1 XRCC6P4 RP11-146N23.1 SNX22 RPSAP49 H2AZP3 CTD-2651B20.4 RPS3P6 RPSAP69 AC005262.4 RPSAP8 RP11-24H1.1
RPL35AP33 H4C9 RPL12P35 FDPSP5 AC009245.3 MRPS21P1 TSEN15P1 RP11-416L21.1 RP11-169L17.5 HMGB1P26 ELOCP32 METTL2B OSBPL10 RP11-297L17.6 RPLP0P2 RPL23AP57 AP000436.4 CTSLP6 CTD-2086L14.1 RPL15P2 FTLP2 CTNNA1P1 RCC2P7 AC003080.4 AC004692.5
RP11-53I6.1 RP11-113A11.1 RPL7AP66 RASGRP3 RP11-432F4.2 MTCO3P15 RP11-791G16.4 AC098614.3 RP11-458I7.1 RP11-676M6.1 RP11-613H2.2 AC006026.1 EEF1A1P6 DDB1 RPL7P26 ACTG1P4 EIF4A1P7 YBX1P2 RPL14P3 EEF1A1P12 AC009518.2 HNRNPCL4 RP11-175P19.2 EEF1A1P24 DYNC1I2P1
RPL21P126 CTD-2319I12.3 SETSIP CDC42P5 RP11-320A16.1 RP11-286H14.4 EEF1A1P25 RPL21P67 RP11-267J23.1 RPSAP15 RP11-522B15.1 ARL6IP1P2 AF196972.4 RPS11P7 RP11-6K23.1 RP11-14K2.1 HNRNPA1P71 CTD-2233C11.3 RP11-332G1.1 RP11-16F15.2 RPS3AP44 RPS7P3 GAPDHP25 VDAC1P5 RPL12P33
SLC25A5P3 EEF1A1P8 RP11-133K1.1 THUMPD1P1 RP11-262D11.2 RPL7P7 RP11-820I16.2 CTNNA3 H2BC15 RP11-235G24.2 RPL7AP7 PGAM4 RP11-314A20.1 XRCC6P2 RP11-956J14.2 GS1-542M4.3 RPL10P5 NOL9 SLC7A5P2 OR56B2 ZNF546 RPL12P14 ABCB5 AGGF1P9 RPSAP47
